Aplasia/Hypoplasia of the mandible
Homo sapiens, Enrichr library DisGeNET

Set type: genes associated with a disease
Resource: https://www.disgenet.org

Genes (396):
RERE, HBA1, LIFR, GJA1, MKS1, POLR1A, ERCC6, CD96, PSAT1, SMC1A, C12orf57, STRA6, CHRND, BANF1, ACTG1, GTF2I, NSUN2, YARS2, CEP152, CILK1, DVL1, PKHD1, LBR, DPAGT1, CEP57,
SP7, LMNA, B9D1, NEDD4L, DHODH, AMER1, HDAC8, H19, PCNT, ATR, ESCO2, ABCC9, EZH2, BAZ1B, EPG5, POMGNT1, DYRK1A, CDC6, PEX7, IFT80, PAX9, BDNF, FLCN, DZIP1L, PTEN,
PIGN, COL11A1, TRIP11, SLC25A19, COL10A1, HSPG2, LRP4, BMPER, EDN1, CEP290, DEAF1, COL9A1, RPS28, RNU4ATAC, RPS19, RUNX2, COX7B, TGDS, MYCN, CDK5, DDR2, MAPRE2, CHRNG, PEX1, CLIP2,
CWC27, NXN, BRAF, FGFR1, MUSK, ARCN1, DPH1, ADGRG6, NELFA, COL13A1, PIGA, ZBTB18, HSD17B4, TGFA, DPM2, SOX9, GHR, EMG1, MBD5, EP300, D2HGDH, RAB18, ATRIP, SPECC1L, PEX3,
ZNF335, PEX12, COL2A1, FGFRL1, KIF7, CPLX1, TRAIP, RAB3GAP2, TRPS1, ANK1, SNRPB, FLNA, POLR1D, MYO18B, HNRNPH2, EDA, PEX6, CASK, COL6A3, DIS3L2, TAPT1, NEK9, EFEMP2, SHOX, NSD2,
COL9A3, WNT7A, CREBBP, RB1, ERCC2, TCOF1, PIEZO2, PLA2G6, TSR2, IRF6, GBA1, STAC3, PEPD, FGF3, TBCD, PI4KA, SLC26A2, NECTIN1, MITF, CC2D2A, KMT2A, GATA4, FGFR2, ASNS, NSDHL,
SOS1, SERPINH1, TRIP13, TFAP2A, CDT1, DOCK6, DNMT3B, NSD1, BCL11B, AMMECR1, SETD5, CDCA7, B3GALT6, COL3A1, SEC24D, TBL2, VAC14, PEX26, HYLS1, PEX16, DHCR24, ANKLE2, XRCC4, CSNK2A1, ROR2,
RPGRIP1L, ATAD3A, TNNT3, TMEM216, MED12, LGI4, MSX1, IGFALS, ALX4, FLVCR2, POLD1, LIMK1, CPLANE1, SF3B4, WDR35, MMP2, TCTN3, PYROXD1, COL9A2, TBX1, KDM5C, CTBP1, ERBB3, ACTB, HCCS,
RBM8A, RASA2, NIPBL, FZD2, COL11A2, KAT6B, TNNI2, RAI1, DOK7, MAFB, EXT1, SPRED1, CDC45, HYMAI, RRAS, FAM20C, WDR73, WNT10B, RARB, CSPP1, TBC1D20, RECQL4, SUMO1, PTPN11, NBN,
UBB, MAP3K7, MYOD1, WDPCP, GNPAT, RFC2, FIG4, RFT1, UBA1, DNA2, IDUA, DHCR7, FBN1, MAP2K1, SPEG, BPNT2, LRP6, HELLS, TXNL4A, SC5D, ERMARD, ATP7A, ATRX, BUB1B, GMNN,
RPGRIP1, WNT10A, AHDC1, B3GLCT, WNT5A, BUB3, ANKRD11, B9D2, RAPSN, UBE3B, PEX11B, ORC6, ELN, CTSK, TMEM67, RAB23, PHGDH, RAB3GAP1, LIG4, PIK3CA, TPM2, GPC6, PTDSS1, DCHS1, PHF21A,
TBX4, DVL3, CTDP1, RIPK4, FLII, NRAS, SPRTN, TGFBR2, SUZ12, ALG1, CRLF1, AKT1, DSTYK, P4HB, AXIN2, TRIO, GSC, GLE1, ERCC5, ADAMTS2, EDARADD, WASHC5, PLAGL1, RBBP8, SSR4,
SATB2, KRAS, POLR1C, LETM1, COL6A2, PDGFRB, WNT3, ASXL1, CENPE, SMC3, ORC1, SLC2A10, TMEM231, HRAS, ECEL1, CPAP, VPS13B, ZMPSTE24, DYNC2I1, RIT1, TGFBR1, VPS33B, EED, ZDHHC9, NALCN,
TMEM107, MYMK, NOTCH3, TBX15, FLNB, A2ML1, IGF2, PLK4, TOE1, KCNJ6, TBCE, FGFR3, BUB1, NDUFB11, PEX5, RBM10, TP63, RLIM, SOS2, PAX6, RAD21, ORC4, HBA2, EDNRA, COL12A1,
PEX19, MECP2, LAS1L, MYH3, PUS1, IQSEC2, IGF1, GTF2IRD1, ZBTB24, DYNC2H1, ANTXR1, TCTN2, PEX14, COL6A1, COL1A1, PIK3R1, ARX, LZTR1, MCTP2, RAF1, NSMCE2, SH3PXD2B, LTBP4, RPL5, ERCC1,
EXT2, PQBP1, DYNC2I2, CHRNA1, EFTUD2, PRRX1, COL1A2, ZNF592, UPF3B, FAT4, MYH8, SKI, NOTCH2, WT1, HNRNPU, PEX10, PTH1R, PEX13, PEX2, ALG9, DPM1
